Obesity due to leptin receptor gene deficiency
Homo sapiens, Orphanet rare diseases and associated genes

A rare, genetic, non-syndromic, obesity disease characterized by severe, early-onset obesity, associated with major hyperphagia and endocrine abnormalities, resulting from leptin receptor deficiency.

Identifier: ORPHA:179494
Parent terms: is a Obesity due to congenital leptin resistance; is a Endocrinopathy with congenital hypogonadotropic hypogonadism as a major feature

Associated genes (1):
- LEPR (leptin receptor): disease-causing germline mutation(s) (loss of function), PMID:9537324 PMID:17229951
